# PHPT1

Organism: Homo sapiens
Source: miEAA, miRTarBase mature

microRNAs (4):
hsa-miR-877-5p, hsa-miR-122-5p, hsa-miR-181a-5p, hsa-miR-197-3p
